PDK4
Homo sapiens, miEAA, miRTarBase mature

microRNAs (6):
hsa-miR-26b-5p hsa-miR-335-5p hsa-miR-16-5p hsa-miR-182-5p hsa-miR-122-5p hsa-miR-103a-3p
